TG(18:1(11Z)/16:1(9Z)/20:3(5Z,8Z,11Z))
Homo sapiens, Harmonizome dataset HMDB Metabolites of Enzymes

Link: http://www.hmdb.ca/metabolites/HMDB49243
Set type: metabolite
Association: protein-metabolite associations by manual literature curation
Measurement: association by literature curation

Genes (34):
APOA1, APOA4, APOA5, APOB, APOC3, APOE, CD36, CEL, CES1, CETP, CPT1A, CPT1B, CPT2, DGAT1, DGAT2, LIPA, LIPC, LIPE, LIPF, LIPG, LPL, MGLL, MOGAT1, MOGAT2, MOGAT3,
MTTP, P4HB, PLB1, PNLIP, PNLIPRP1, PNLIPRP2, PNPLA3, PNPLA4, SLC27A1
